Compound: hexahydrosiladifenidol
Species: Homo sapiens
Database: Probes & Drugs

Targets (5):
- CHRM1 (cholinergic receptor muscarinic 1): antagonist; biochemical pActivity 7.7
- CHRM2 (cholinergic receptor muscarinic 2): antagonist; biochemical pActivity 6.7
- CHRM3 (cholinergic receptor muscarinic 3): antagonist; biochemical pActivity 7.85
- CHRM4 (cholinergic receptor muscarinic 4): antagonist; biochemical pActivity 7.1
- CHRM5 (cholinergic receptor muscarinic 5): antagonist; biochemical pActivity 7.0
